PMC5214967 F1
Homo sapiens, Enrichr library PFOCR Pathways 2023

Study: PMC5214967
Set type: genes read from a pathway figure of a published paper
Resource: https://pfocr.wikipathways.org/

Genes (23):
- ALG1 (ALG1 chitobiosyldiphosphodolichol beta-mannosyltransferase)
- ALG10 (ALG10 alpha-1,2-glucosyltransferase)
- ALG10B (ALG10 alpha-1,2-glucosyltransferase B)
- ALG11 (ALG11 alpha-1,2-mannosyltransferase)
- ALG12 (ALG12 alpha-1,6-mannosyltransferase)
- ALG13 (ALG13 UDP-N-acetylglucosaminyltransferase subunit)
- ALG14 (ALG14 UDP-N-acetylglucosaminyltransferase subunit)
- ALG2 (ALG2 alpha-1,3/1,6-mannosyltransferase)
- ALG3 (ALG3 alpha-1,3- mannosyltransferase)
- ALG6 (ALG6 alpha-1,3-glucosyltransferase)
- ALG8 (ALG8 alpha-1,3-glucosyltransferase)
- ALG9 (ALG9 alpha-1,2-mannosyltransferase)
- DAD1 (defender against cell death 1)
- DOLK (dolichol kinase)
- DPAGT1 (dolichyl-phosphate N-acetylglucosaminephosphotransferase 1)
- DPM1 (dolichyl-phosphate mannosyltransferase subunit 1, catalytic)
- DPM2 (dolichyl-phosphate mannosyltransferase subunit 2, regulatory)
- DPM3 (dolichyl-phosphate mannosyltransferase subunit 3, regulatory)
- MPI (mannose phosphate isomerase)
- PMM2 (phosphomannomutase 2)
- RFT1 (RFT1 glycolipid translocator homolog)
- STT3A (STT3 oligosaccharyltransferase complex catalytic subunit A)
- STT3B (STT3 oligosaccharyltransferase complex catalytic subunit B)
